Organism: Homo sapiens
Source: DoRothEA, low-confidence levels D and E
Confidence scale: A (highest, curated) to E (lowest, predicted from motifs or co-expression)

Confidence E, negative mode of regulation (495):
TICRR, PAXX, ADAT2, CCDC183, CALML6, QTRT1, SLC25A29, WDR90, TRIP6, CDK10, CCDC150, UBQLN2, TMEM91, BAP1, PPP2R3B, MSS51, STX16, MOGS, DDB2, ZNF783, STRADA, TAFAZZIN, NEIL1, NAIP, FANCG,
NOL12, ARL6IP4, D2HGDH, TCIRG1, GAK, DNHD1, NPEPL1, RBM33, NARF, NFATC3, CYP2E1, NAT9, LRRC45, HYI, AMPD2, REC8, STK11, PML, TMPRSS9, NCOA4, AMH, PRAM1, C1orf159, CHKB, ANKZF1,
TMEM86B, GLI4, TMEM175, SNRNP70, FASTK, SNRPA, FBXO8, CCDC47, TBC1D3B, CNTD1, CPNE1, ARHGAP33, TSPAN31, WDR62, LTB4R, PIGL, KIFC2, DDX51, MAN2C1, TUT1, ANKLE1, NPIPB4, CYBC1, CDK5RAP1, BRAT1,
SARS2, TREX2, AKR7A3, PSMC1, CLASRP, BMP8A, USP9X, SLC26A8, PPP1R11, NPIPB3, AURKC, ATP6V1D, SLC9A5, SLC25A37, MTPN, NAA60, GTPBP3, CIAO3, SLC52A1, ZMIZ2, TRPC4AP, MAPK15, NDUFA13, SLC9A8, ANKS3,
INTS11, ATP2C2, MIB2, CSNK1G2, CENPO, FAM229A, EFCAB14, POMT1, PPP1R35, ZFYVE27, SYMPK, LIG1, NOMO2, SNRPA1, MAPRE1, YJU2B, TMEM41B, MROH6, PLPBP, BRF1, KHDC4, CSDE1, SIRT6, DCAF15, PRR14,
PRKRIP1, RXRB, OSGEP, SIN3B, P4HTM, AARSD1, EXD3, ACAP3, ATP2A1, FMNL1, NDST2, PRMT7, AZU1, SFI1, CLTC, BST1, CNIH2, PIDD1, NCKAP1, SPNS1, RHPN1, ABCD4, LMF1, EGFL8, VPS28,
PARP2, DDX11, DNAH1, AKAP8L, ORC6, TINCR, IRF9, TTLL3, NDUFA11, VPS9D1, PIERCE1, SEMA4A, FBRSL1, DMAP1, RAB7A, MST1, ARCN1, NCKAP5L, REM2, FBXL17, NPIPB15, ARHGEF1, CRTC2, SNAPC4, STX10,
PCCA, NISCH, PAQR6, RAB4B, GRIPAP1, EIF2B5, DDX56, AGAP4, BBS5, TRMT2A, HAUS5, EIF4A1, AGAP6, GRK2, MSANTD1, BCL2L15, OVGP1, GTF2H4, HPS4, CLEC11A, ATP13A1, CDK5RAP3, ATG4B, LZIC, GUSB,
ADAM8, ADCK5, EME1, SWSAP1, NADSYN1, HMG20B, MSH5, RNASET2, INO80B, CYBA, NRBP2, SSBP4, AMT, EML3, KRTCAP3, CFAP410, TNFRSF14, ZFAND2B, AP5Z1, RBFOX3, EPRS1, CSNK2B, PPP6R2, TAF1C, KCTD13,
FANCD2, BCL2L12, MRRF, LEMD2, TRPT1, NPIPB5, LRP5L, DUS1L, STIMATE-MUSTN1, LSMEM1, SYCE1L, TMBIM6, DHRS1, CENPT, FCHSD1, SUCLA2, FBXL6, NPIPA3, SMG8, USF1, ABHD17A, CDK11A, LZTS2, P3H1, GMPPA,
PRDX3, CDC37, C1QTNF4, CAPZA2, RHOT2, XRCC3, ZMPSTE24, MRPL38, ZNF224, P2RY11, CPSF4, RAD9A, CEP131, SGSM3, NPRL2, NDUFV2, EGLN2, ZBTB17, L3MBTL1, UNC13D, TROAP, RAB10, RNF166, HAGHL, KMT5C,
COX6B2, CDCA3, ANAPC2, EME2, PTCD1, MYL5, PANX2, GNB1, WDR91, ASB3, UBXN11, NLRP1, TAF11, CRIPAK, OXER1, FBXL12, UQCC1, TRIM3, CCHCR1, HRAS, AKAP17A, ACADVL, U2AF1, GSDMD, CLK3,
LY6G5B, TACC3, HYDIN, IFT122, ZNF276, CORO7, LIMD2, LIMK2, MICALL2, CCNL2, RAPGEFL1, TFAP2E, TNK2, BRICD5, CC2D1A, C21orf58, LENG8, OGFR, ZNF76, GLMN, METTL17, HNRNPD, PCGF3, IAPP, BAIAP2L2,
RNF126, ITFG1, SAP30BP, PHKG2, SF3A2, CRAMP1, ANKRD13D, SAPCD1, ERF, SDAD1, SKOR1, ANKHD1-EIF4EBP3, INF2, DDX39B, EPHA1, BRD9, STX4, PNN, SPPL2B, ZNF26, PFKL, DONSON, TCF25, CRYGS, MOV10,
CA5A, GNMT, SGSM2, TRABD, GPR35, RHBDL1, JSRP1, AGER, KCNK7, NPIPB11, TVP23C, CENATAC, SFSWAP, PLK1, LUC7L, TMEM256-PLSCR3, RAB24, DAZAP1, TMEM259, DPH3, IDUA, SCARF2, SGSH, SHFL, CTTN,
SAXO4, GSDMB, STX16-NPEPL1, ASIC4, DNAH17, FHIP2B, ZNF316, MIGA2, NDOR1, TMEM234, MAPK8IP3, LMNTD2, TRMU, SLC19A1, SEC31B, TYK2, INHA, CDK9, ECHDC2, SYPL1, IKBKG, CHTF18, GPS2, LMF2, MC1R,
IARS2, PIF1, LAT, PAIP2, PIP5KL1, ERCC5, GSG1, DPP7, E4F1, TAF10, PABPN1, INAFM1, C20orf204, MROH1, FAM193B, ARHGEF39, CNTROB, KLHDC4, CCDC57, DPH7, ZBTB48, RABEP2, ARFGAP1, SNX2, LMBR1L,
PRKD2, AGAP9, RAB44, C1QTNF12, UBA7, MRPL55, ASPSCR1, NOXA1, ZNF700, UNC5CL, ATAD3B, SLC35H1, LCAT, RNASEK, TMEM134, COMMD4, ATOSB, HAUS7, CFAP119, SHOC2, U2AF1L4, CCER2, FCGRT, AHSA2P, SLC25A28,
IRF3, PIP4P1, PMF1, PLEKHH3, VCPKMT, DCST2, PRSS53, LRCH4, FLVCR1, TP53I3, ZNF682, C1orf35, C19orf48P, DDX39A, ARL2BP, WFIKKN1, SNORC, PICK1, CCDC17, EOLA2, C8G, PRSS27, BABAM1, WBP1, SPG7,
DRD4, GHRL, CPLX1, EMC9, HDAC10, ZGPAT, NSMF, IFNAR1, WDR97, MEF2B, ARMCX4, POLM, ARGLU1, ALKBH6, COG7, PCED1A, CHMP4A, KLC1, CARS2, TELO2

Transcription factor: MXD3 (MAX dimerization protein 3)
